Organism: Homo sapiens
Source: ChEA3 tissue library, liver
Content: genes co-expressed with the factor in samples of this tissue

Co-expressed genes (300):
NPAT, MIS18BP1, ZGRF1, DCP2, PPP1R12A, ST8SIA6, ATP11B, ITGA4, JARID2, H2BC9, PHF6, YOD1, JAK2, DBF4, USP15, KIAA1586, ZNF451, BRCA2, ARMC8, SPN, XK, RIF1, BMP2K, ATP6V0A2, KIF20B,
GAPVD1, RBL1, PIP5K1B, PPIP5K2, NRSN1, ARHGAP19, DNAJC6, H1-5, GAB3, AGTPBP1, VRK1, H1-2, ZNF175, CENPE, USP24, ZNF850, LBR, DPY19L2P1, H1-3, H1-4, EPS15, H2AC21, UBR1, CCP110, G2E3,
ANKRD27, NBAS, TFRC, H2BC14, MOB1B, OSBPL8, TAF4B, RHAG, KBTBD8, KIF18A, CLCN3, BLM, TAL1, SLC25A21, KNL1, AC002543.2, CDC27, TEC, FANCB, AC004381.6, EPB41, SYCP2L, PLK4, ANK1, H2BC27P,
TAFA2, RO60, LXN, SPTA1, H2BC12, CEP135, RFESD, CENPU, POLQ, AMMECR1, AGPAT5, MATR3, MMS22L, ASIC4, MORC3, TRIM59, FBXO5, GCSAML, WDHD1, KCNH2, DCUN1D1, ZNF724, FANCM, HAUS6, CCDC144CP,
AC005477.1, HLTF, SPATA9, TOPORS, SPTB, FBXO34, CRYBA4, H2AC7, CENPC, TMED8, H2AC18, SHLD2P2, KCTD9P1, PLCG2, KIF15, RP11-673E1.3, INTS2, SMARCAD1, CD36, LIN54, BTK, KIF24, TMPO, KIT, ACAP2,
SLC25A37, MCM10, HBBP1, KIF14, ASPM, BTRC, HK1, SENP6, CENPI, HIPK1, AC073850.6, DPRXP1, H3C4, MLC1, OPA1, RNF144A, SIGLEC6, ADD2, NTRK1, HMGB3P27, SOFU1, CLCN4, IFNK, ZNF551, MTREX,
H4C5, CPSF2, GPR52, H4C14, ZNF227, RP11-293A21.2, LRBA, RP11-474L11.5, BORA, LMO2, ADCY7, HBS1L, ABCC4, ABRAXAS1, ZNF8-ERVK3-1, EIF4EP1, ESCO2, PDS5B, ARL4A, TMPPE, RP11-549L6.2, WSCD2, ATAD2B, HPGDS, QTRT1P1,
H3C12, GAB1, ZBTB34, SMC2, USP1, AFG2A, PTPN7, H2BC15, FAR1, CLASP2, ERI1, PPEF2, RP11-107K17.2, HMGB1P30, PIKFYVE, ZNF207, ICAM4, CEP128, KNTC1, USP32, CSNK1G2P1, RP11-575G13.2, NFE2, RBM15, H2AC20,
MAPK14, TTK, RPSAP13, FUBP1, SMARCA5, STRN, FRYL, IL9R, CEP192, CFAP77, ICE2, DPY19L2, RP11-20B24.3, STAP1, KIF11, ATM, USP37, CA8, MRE11, RSL24D1P8, RP11-430C7.2, ZNF678, MPP1, CEP295, TOP2B,
INTS6L, RP4-814D15.1, XPO4, RP11-712B9.6, SNRPGP18, H2AC13, SGO2, CPOX, DHX9, TRIM67, CCDC15, RHOT1, RP11-278C7.2, CERKL, MTF2, GTF3C3, NEDD1, FOXN2, VPS13A, SACK1A, SAMSN1, FANCD2, CAB39, AKAP4, SEPTIN14P12,
HBG2, PRG2, SRSF10, DLGAP5, MAS1LP1, ERFE, RAPGEF2, ABCB10, CENPK, H2AC15, DCLRE1B, H4C11, NCAPG, MFHAS1, TXNDC16, PARPBP, SEC22C, RP13-228J13.6, CCDC66, TANC1, NUDT4B, NUDT4P2, RP11-506H20.2, STIL, RB1,
H4C6, H2BC5, SPAST, H2BC26, CELF2, H3C11, VWA5A, KIF5A, RAD51B, PBRM1, RAPGEF6, HMGB1, BRIP1, NUP50, ALS2, TPR, KDM5A, ARHGAP15, NUP107, CENPF, KEL, CEP97, WRN, HEATR1, ZNF90P1

Transcription factor: SP4 (Sp4 transcription factor)
